microRNA set: AC129574.1
Species: Mus musculus
Database: miEAA, NPInter precursor

microRNAs (2):
mmu-mir-223, mmu-mir-224
